GO term: negative regulation of branching involved in lung morphogenesis
Species: Sus scrofa
Database: Gene Ontology annotations
Description: Any process that decreases the rate, frequency, or extent of the process in which a highly ordered sequence of patterning events generates the branched structures of the lung, consisting of reiterated combinations of bud outgrowth, elongation, and dichotomous subdivision of terminal units.
Identifier: GO:0061048
Parent terms: is a negative regulation of multicellular organismal process; is a regulation of branching involved in lung morphogenesis; is a negative regulation of morphogenesis of an epithelium
Regulates: negatively regulates epithelial tube branching involved in lung morphogenesis
Aspect: biological process
Evidence codes: IEA electronic annotation

Genes annotated directly (1):
- TNF (tumor necrosis factor): involved in, IEA
